Organism: Saccharomyces cerevisiae S288C
Source: Gene Ontology annotations
Aspect: biological process
Evidence codes: IBA biological aspect of ancestor

Genes annotated directly (1):
- POT1 (acetyl-CoA C-acyltransferase): involved in, IBA

GO term: phenylacetate catabolic process
The chemical reactions and pathways resulting in the breakdown of phenylacetate.
Identifier: GO:0010124
Synonyms: phenylacetate breakdown; phenylacetate catabolism; phenylacetate degradation
Parent terms: is a xenobiotic catabolic process; is a benzene-containing compound metabolic process; is a monocarboxylic acid catabolic process
